Organism: Homo sapiens
Source: Enrichr library ENCODE Histone Modifications 2015
Set type: genes marked by a histone modification in a cell type, from ChIP-seq
Resource: http://genome.ucsc.edu/ENCODE/downloads.html

Genes (2000):
MIR1208, LOC642236, TMEM255B, SCN3B, ISY1, ZNF324B, MMUT, RASL11B, ERCC2, TNFRSF17, CCZ1, UGDH, UBE2F, ACADSB, SH2D1A, FAM86C1P, LOC285547, SIRAL1, OST4, LRRTM1, SLC15A4, TLE5, MAU2, PPP2R3B, FRA10AC1,
FMNL2, PRKACA, KDM4D, PPFIBP2, TERT, PLAU, LOC391322, BBS9, TUBB4A, PAXX, XRCC5, NUDCD2, TMX2, HMGN4, CRIP3, VAMP1, TMEM8B, HACL1, POLR2B, SMCO1, LRRC8E, DCTN5, ASTE1, RUSC1, ZNF286A,
FBF1, C21orf91, RASSF3, TYW5, ATXN7L1, PEX26, ARPC4-TTLL3, COL6A2, MAN2B2, KITLG, MCAT, BACE2, PXYLP1, ALG14, TMEFF1, LOC645166, FA2H, ILF2, LOC100130275, PACSIN3, KIF9, LOC100294362, SERTAD3, DDX55, CIDEC,
ZNF140, PET100, EPC1, ICE1, TRIM58, ATP8A1, ENTPD3, ZSWIM2, OPHN1, DPCD, PCSK6, TMEM52, SPATA4, LOC728084, LDHAL6B, WDR59, PTCD2, MCRS1, CAST, DESI1, SPRYD3, ZNF461, TECPR1, CCDC178, ETNPPL,
CCDC160, COMMD9, LRRC23, HYDIN, WDR54, USP46, KRAS, NBR2, NEK11, FUCA1, EMC8, CTNS, PRKAG1, COX5B, KCTD9, MORN2, ANGEL2, ADAM30, MRPS18C, TRIAP1, MEX3B, BOK-AS1, MACROH2A2, TAC3, PNRC2,
ADGRA2, HPSE, FXYD4, CIMIP2B, SERP1, CBX2, F3, NDUFA11, RABEPK, TNFSF10, UBE2E2, TLE2, ZDHHC8BP, ZDHHC21, GLT8D2, POLA1, ALG9, MIR9-2, DYNLT2, WDR13, NUDT16, GPR157, SRP14, RSPH3, TIMM17B,
DUSP4, POLH, PADI4, SLC71A2, HAUS8, VAMP3, GFOD2, ALDH4A1, CAPG, TINF2, NOC4L, GPALPP1, ZFPL1, LDHD, ATAD3A, ABHD17B, SLC25A16, MNX1-AS1, CCDC51, UNC5A, NPAT, CARS2, PMVK, ADGRF4, PRMT2IP,
CIPC, IL18, EIF2B5, SYT5, CEP19, WNK4, SPPL2B, LOC554206, KDELR3, FBXO17, CCDC13, RASA4, LOC100292680, MAPK9, CCDC181, ELOB, AGO2, SCGN, PON3, SELENOS, TEFM, EIF6, LOC100129518, RWDD2A, MIMS1,
C19orf12, ZNF573, ZDHHC12, RNF167, PCGF3, ANXA4, PMM2, PPFIBP1, ZNF783, SNORD59A, ZNF688, LOC100130557, USP31, LOC100505768, GOLT1B, LOC100507462, SLC35D4, ENTR1, ZFP69, ABCF2, MATN3, CCDC85C, TSGA10, MIR3665, HEYL,
TUFT1, NPR1, RIN1, NCR1, RLN3, IWS1, RSU1, C5orf22, STX8, TAOK1, DNAL1, PARK7, RCOR3, PRSS30P, PARP15, PGF, PDSS2, IFI27L2, MCM8, LRP10, GSTM2, UBE2W, GRIN3B, BCCIP, RPS5,
MIR449A, B3GNT3, PECR, MRPS12, JADE2, IFT54, BTF3L4, LMF1, HDAC4, TMCC1, CHID1, GPR155, CSRP2, SPRR2D, SOBP, NACAD, MIR574, SLC25A53, B9D2, IL1RAP, HARS2, RAPGEF3, BRCA1, MVP, NCAPH2,
PPM1J, GPR37, DOK1, PDLIM3, TEDC2, DDX19A, TIMM17A, AGBL4, COPE, FOXRED1, TRPA1, KCTD15, REEP2, SEC23A, CFAP92, KIAA0513, MS4A3, ZWINT, EPSTI1, PSME1, TMEM250, PDPR, LINC01446, PTDSS1, ARMC2,
CXXC1P1, TUBGCP4, TPD52, DUSP3, PHF1, ABCD1, STX1A, ZNF134, LOC100506409, ZNF408, ANKLE1, RTTN, TBC1D22A, ZCCHC14, IFRD1, SLC38A4, SUPT5H, MORC2, KCTD19, IFIH1, RHCG, KATNB1, HNRNPA2B1, COPB1, TESMIN,
LOC399708, MTHFSD, KLHL6, ZNF521, TEX264, NDUFS3, GIPC1, UBE2A, PPP2R5E, OR52B6, EFHC1, DDX5, THOC7, PLA2G12B, AK9, LRWD1, ZNF142, GABBR2, DEF8, BEND6, DOC2A, POLB, TAF6L, C12orf60, MTMR9LP,
HSPA13, ZC2HC1A, LYVE1, ZC3H10, ATXN1, CYP2U1, C2orf42, TNFRSF19, THAP4, PBLD, TSHZ2, RUNDC1, DEPP1, ENKD1, AK1, P2RX6, EIF3L, PEX1, ZNF622, DYNC2H1, ERMARD, FERMT2, EFNA4, LOC100288974, CMTM7,
HHIPL2, SAMD12, CWF19L1, TRMT61A, MT1X, MYLK-AS1, TSC2, ZNF630, TPR, FAM9B, MOAP1, SLC35A3, HTR3E, NUP42, PALS1, MIR4518, RAB22A, TRIM47, SNORA16A, CEP104, MORC4, TMEM87B, CLBA1, CDK5R1, LMNTD2,
CBL, THAP2, MRNIP, MAN2C1, KIAA1191, MICU3, EXOC5, GET4, ANKRD33B, PITRM1, TBL3, SLC25A51, EXOC3, RNASEH1, ACP6, SRPRA, GLIPR1L1, GMPPB, URB1, ADAM5, ABCA8, FAM161B, ZNF846, MLF1, ZNF174,
LOC654433, APAF1, CLK2, PRRT4, NUDT15, LOC100288069, RAB1B, TTLL1, TAC1, RASAL1, MRE11, SPCS1, PGS1, EFNB1, LRRK1, ZSWIM5, NUDT17, SYN1, VPS33A, PLBD2, FAM91A1, DOCK4, LOC100233209, PARP10, ITGA6,
RASSF4, SLC30A3, ODAPH, XAF1, SLC7A6, SPMIP4, CMTM4, MCM3, MICALL1, ABHD11, RPS25, ACY3, ZNF10, AP5M1, LOC100287482, PGLS, JDP2, MANEAL, MTMR12, LOC100507410, C10orf88, MTMR11, LOC283481, NRL, ZNF781,
TCEANC, SLC25A14, HOXC10, ERBB2, SPAG16, ZNF221, FAM131C, PRXL2B, MELTF-AS1, UBXN11, MEAF6, VPS35, ARAP2, TASOR2, MCEE, ZNF155, MIR3688-2, GCSH, MRPS27, ZCCHC17, NOS1AP, DHH, ZSWIM4, RHOBTB1, NRN1L,
OLFML3, FOXA3, SPMIP8, FGF14-IT1, PARD3B, AGFG2, SFXN4, FADS6, ARL2-SNX15, TMEM117, FNDC11, TIGD6, AMN, SLC35E2B, ARPC4, LOC389458, NUDT5, ALG2, IFT172, PANX2, PEBP1, MRPL50, LRRC14, ABRAXAS2, PCED1A,
USP53, RBM34, TESPA1, DENND1C, LAMB2, CCDC6, GSTM4, PNPLA3, PKIA, MIR4479, CCR4, S1PR5, SRCAP, ANKRD18B, TLR2, DNALI1, CPSF4, NUP133, DUSP18, VTI1A, PDE6D, ATP6V1D, RAD9A, DPPA2, DPAGT1,
EBAG9, PDHB, TLE6, SLC7A7, MBD5, PPIL6, ARL4D, SLC30A8, LOC154822, TSR3, PASK, CYB5A, EBF1, H2BC21, NEURL3, CBX6, SERAC1, OCA2, MTERF4, ANAPC1, CD164L2, TMEM97, ANKRD36, DYNLL2, MRPL2,
RANBP3, SMIM10L2A, ARL2, SMU1, DEUP1, LINC00265, GTF2H5, ARHGAP10, CSNK1A1L, PARD6B, PAGE2B, ULBP3, MTFR2, TM9SF3, SPAG5, DNAJC3, PSRC1, MAX, PRDM1, FBXL19-AS1, GMPPA, TMEM230, GARIN5A, NACA2, COPS3,
MED11, USH1C, DMAP1, HOXB2, NCBP2, RECQL, VAT1, SRR, STARD9, CLP1, WASHC2A, ABTB1, P4HB, MTMR4, ZNF2, RORB, GIN1, LOC100506474, ZCCHC10, LOC401980, LRATD2, CADM2, SUGP2, NR3C2, NAPRT,
TMEM74, CLPSL2, AARSD1, SP110, PRPS1L1, TMEM145, ZNF260, ZNF790, KIF6, ZNF300P1, C1QTNF2, C2orf76, ZNF585B, CENPQ, AURKAIP1, GATD3, DPM1, TEP1, ELMO2, TLL2, TMEM150B, P4HA3, OAS2, MESP2, RNF166,
POLR2J3, JCAD, CCNF, YRDC, PORCN, EFNA1, DCLRE1C, NOP9, SLC2A8, PHC1, IFT22, SLC22A15, SIPA1L3, USP28, NRG2, FARP2, LOC100499484, TRIM41, COA5, ELOVL3, ZNF169, TTC28-AS1, QARS, RNF19B, ART4,
PIGA, SERF2, ZNF444, XPC, PIF1, GPATCH3, MPP2, RPP40, FAM3A, SNORD24, CSTF2, ZNF620, C1R, RAB5B, HSPA12A, DNAI3, GCC2, LOC100131551, KMT5B, CFAP119, MTX3, FSIP2, APOC1, NLRP14, DPYD,
CRTC1, SHBG, CPTP, NSL1, SULT1C4, ERCC6L2-AS1, ANO10, MERTK, ARSA, ITPKC, COL8A2, XPO5, PLCL2, PATZ1, IPPK, SELENOP, ARX, CCDC134, PERP, FZD9, RASA1, MRPL46, SLC1A3, ANKRD26, NT5DC3,
ZNF768, NACA4P, ARHGAP40, LIG1, MIR591, LOC100499467, CHGB, PTMS, SLC39A2, FRK, PSME3, CDA, RIGI, LINC00482, CTTN, LHX6, VSNL1, LOC400657, GAS6-DT, AP5S1, RFT1, DHRS12, CCR7, LOC100287944, AMER1,
ULK1, SH3BP5L, SIPA1, USP49, TULP3, RTKN2, RTN2, CAPN5, H2AC2P, MTX1, FAM181B, SCMH1, DOLK, GAD1, SNX8, PLLP, ZNF250, LOC400643, SPAG17, WDR5B, CCDC15, GTSE1-DT, ISY1-RAB43, CEP112, LYPLA2,
KCNJ11, DDN, FAM162A, RFPL3S, LOC152217, DYSF, ZNF438, RBFOX2, ANKS1B, ARMC3, MAP2K2, PCDHGA10, RABL2A, ZNF248, RNF220, IARS1, LENEP, SLC33A2, BBS2, BORCS8, MTRFR, ZKSCAN2, LOC100506233, NBEA, TIMM29,
FUZ, DIMT1, BRCC3, IL6ST, FHIP1B, TTC9, STXBP2, PRKAA2, GLRA3, ZNF579, REEP5, GPAM, FBXO4, AXIN2, KRIT1, BZW2, TSPAN15, MIR4787, DPP3, SVIL, ACOXL, PITPNB, ADGRF2P, RELA, ANGPTL6,
TSG101, ZYX, GALNT18, PLEKHG6, LINC01465, DDX54, APOBEC3C, SGO1, MPHOSPH10, XBP1, MRPS16, C11orf91, JAZF1-AS1, TMEM53, SMIM8, CAMTA1, LOC100505681, HIP1R, COPZ1, ANXA6, CCDC24, ZNF81, CDC26, CMSS1, LY6S-AS1,
ITM2C, STAG3L4, ZNF571, LOC155060, KIAA0319, MAP3K14, FTSJ3, TACC3, CENATAC, RBMS2, HCG25, SIX5, VAMP2, FAM168A, SH2B1, UTP15, BTC, TAF1A, CD40, FGF2, IFIT5, RAB31, ARHGAP22, DNAAF11, MT1F,
LOC285501, LOC442421, TOM1L2, TPPP3, MYO5A, CS, EMD, LYRM9, SUMO2, MIR4252, SLC4A8, TAF9, STMN3, C11orf71, KCTD6, SNX16, LOC338651, LSMEM1, ARFRP1, PGM2L1, GJC2, ASZ1, ARHGAP27, OAS3, LOC100131347,
ZNF547, SRGAP3, RABGEF1, PARP16, PDCD1, FEV, BMS1P4, HARS1, TMEM140, FBXO32, BATF3, RNLS, TIPE2, POLDIP2, SLAMF7, RRM2, NEURL4, MRPL39, KCNH5, F5, TMPRSS11F, PLEKHB1, CDK5RAP1, AASDH, RBM10,
PRDX6, HPCAL4, VPS16, ZNF213, MAF, CEP44, RNF144B, PPDPF, ZNF133, PTGR3, APOBEC3B, ITGB3BP, SCAMP1, AK7, HNRNPK, SLC27A6, ABRAXAS1, LOC100128252, EIF3J, FAM156A, ZNF527, TAB2, SEC14L5, NECAB1, LHFPL6,
UNC93B1, PLBD1, NAA60, ZIK1, CTSO, LCN8, DNAAF8, CERS4, TMEM128, TMEM45A, ALDH7A1, LRRC37A3, COL23A1, ERCC1, CIBAR1-DT, SMIM26, MTIF2, ZNF333, CFP, BICRA, PGAP1, GLIPR1L2, TTLL11, RAI14, BLTP2,
FAM47E-STBD1, NIPAL1, CYLD, MME, RPL4, ARID3A, ZSCAN23, H2AC16, ADISSP, ELAPOR2, EPG5, ADPRS, LIPH, ZNF843, BORA, LOC219347, ZDBF2, CCDC180, IL5RA, RABGGTA, RRAGC, GYG2, IFIT2, NDUFS8, CYC1,
LTBP2, MRGPRE, DISP3, PWP2, SLCO4C1, IL17RC, ZNF428, FBXW7, ZNF300, TPST1, BST2, TLR5, SUMO1P1, SLC16A10, OR2L13, RND1, POLR3C, TAF13, ANK2, APBB2, CREBBP, CDK11A, IFIT1, FAM218A, RSPH14,
LHFPL5, TAX1BP3, CFAP410, ERVMER34-1, MAML1, IFT81, LYST, CASTOR3P, AGBL5, BCO2, BIRC2, PNISR, IL13RA1, LRP2, SGCB, SNRPD3, ZNF18, CHERP, FAF2, RALGPS1, DRC2, TBC1D24, PLEKHH1, CNTNAP2, MED29,
SH3BGR, PDCL3, EAF2, MIB2, ZNF546, IKZF3, ANXA2, ADGRB3, C4orf36, FAM86HP, EEF1AKMT2, MIR2277, CORO1B, CIDECP1, KPTN, MRPS15, KLHL25, SUGT1, BCS1L, CHKB-CPT1B, KCNQ4, LOC100268168, USO1, GPD1, PLCG2,
CGN, BOP1, NTAN1, LOC100507377, HELLS, PCDHGB2, UFD1, PMPCA, RNF25, THYN1, TMEM100, SPATA6, HS1BP3, UBE2F-SCLY, SLC45A2, DAGLA, RSL1D1, CEP131, ENSA, TMEM108, C3orf70, BAG5, COL6A5, CPSF3, RNF181,
NUP188, UQCR10, UPF3B, ASB16-AS1, SPRY2, CACFD1, ABCG4, PHTF2, LOC729234, ATP8B4, AMZ2P1, TMOD2, HID1, GXYLT2, ZNF286B, FIG4, BANF1, INO80, WIPI1, KCTD21, THOC3, SLC71A1, NOP14, NTAQ1, ZFP69B,
LOC401052, RIPK2, PELI2, IFTAP, USP18, LRRC58, THOC1, FBXW11, RFX6, TAF4, DIRC3, CHTF8, SNORA9, ATP6V0A1, MIR4665, TRIM3, ATG2A, MCRIP1, ZNF473, ANKS3, PHKA1, ERBB3, PLPP1, INTS9, NUDT16L1,
CHCHD5, SAMD9, HYOU1, NXPH4, FRMD6-AS1, CENPM, PLCD3, CCDC196, TECPR2, LOC284023, NMRK1, UNC50, RTRAF, PIAS3, CHAMP1, NTPCR, POMP, METTL27, IRF6, TMEM139, SLC2A6, MED7, ZBED5, MTG2, YIF1A,
SEMA4F, LOC100505715, SMNDC1, RPUSD1, CHDH, CLEC2B, CD74, MUC4, FCHO1, LOC728024, SLC35F3, MIS18A, ITGAX, ZNF397, RGS9, EFNB2, MOGAT3, GMDS, MAGEE2, LMLN, GOT1L1, GFRA3, ZNF214, MIR202, DEDD,
ATAD3B, B9D1, SLC52A3, SLC44A1, FKBP8, EEPD1, HSD17B10, LLGL2, SIRT2, ECM1, CFAP69, CHKB, TBC1D7, LAX1, ZFAND4, CCNJL, ZNF804B, PLIN5, TMEM169, ZSCAN22, SHISA4, GLMP, LOC100288428, GDPD5, LOC646903,
OTUB2, MRPS11, BCKDK, PACS2, EDA2R, SLC35E4, TUT1, ZNF700, DAPK2, NMT2, SLC25A46, CHMP5, DIPK1A, KLHL18, INTS15, RAB3B, LINC00240, LOC643770, ZDHHC16, PPP1R16B, CLIC4, IPMK, KCNS3, LATS2, SLC25A6,
ZDHHC4, SOWAHD, ROCK1P1, REV3L, COCH, RHBDF2, PRXL2C, CCDC74A, MBOAT7, KBTBD4, RBM38, UBE2G2, PIK3R2, ZFP37, CPNE7, LOC149837, RPL26L1, ZNF540, CCT6A, IFT56, LOC100859930, PCDHGB5, LOC728558, ABCD3, LYSMD1,
HEATR6, SMIM10L2B, ANTKMT, HARBI1, PCDHGA4, ACO1, FAM229B, COL15A1, SENP2, NLRX1, PHB1, ETHE1, RELB, TNFAIP8L2-SCNM1, LOC285074, LOC641467, STAMBPL1, APP, MEIS1, PHKA2, GNPTG, PLPP7, MYRIP, C12orf56, LMCD1,
STK36, MUTYH, SP2, CNR1, LOC730102, IRF3, IFT52, MCMDC2, TBCB, POLG, NUFIP1, SUOX, CERK, CSTA, ZNF486, CDKL3, MCIDAS, CRACR2B, WDR75, LOC100128496, C2orf68, ST6GALNAC3, DROSHA, SIGLEC12, PIGX,
TIGD7, ANTXR1, PM20D1, KCNJ8, MICAL3, LOC642852, KAT7, DKC1, SLC7A5P2, NECAP1, NEMP1, SCPEP1, LOC220729, SF3B2, MIR4651, NINJ2, HIBADH, ITGB7, ANKRD9, CYBC1, SH2D3C, FAM120AOS, GATB, CCDC97, ZSWIM6,
IFI27, HERC3, TIMM10, SFXN3, RAB11FIP2, COQ5, LYRM2, TMED4, BLTP3B, BAIAP3, SLC27A4, DNAAF3, ZNF717, CNP, NFKBIZ, GXYLT1, BAG1, CEP250, POU4F1, FAM222A, KLF4, CCDC121, GEMIN6, POLL, ZNF271P,
PRTG, HSD17B7P2, F2RL2, RPUSD4, GCKR, PDK4, TNFSF9, ZNF613, ORC2, CLRN2, BTBD19, ACAT2, TBX3, WASF3, GAA, C19orf73, LTO1, NANP, SCNM1, VAMP4, CISD3, IL12RB1, DPY19L3, TYK2, RASA2,
SEC61A2, PRTFDC1, PCSK5, LOC100507589, PXMP2, POLR3F, LOC152225, MAPK14, TOR4A, MAPT, BIK, POLR2D, CASP8AP2, TGM7, JPH1, INTS11, SUGT1P1, SSH2, ATP1B1, CKAP2, EDEM2, ARMC6, PWP1, MAP2K6, VEZT,
EHD3, TMX2-CTNND1, RRP7A, PLVAP, ANKRD33, MAP4K2, ERAP1, SMC2, L2HGDH, ARB2BP, GPS1, GNG8, FUNDC2P2, STAU2, PNPO, GNS, TPRG1L, LOC400752, DNAH6, PCIF1, PDZD9, TNFAIP1, CD99L2, SUPT6H, LINC02913,
ZMIZ1, RNF20, SUMO3, MAST4, BIRC3, RUNX1, RRP9, ZMYM5, C8orf48, MNS1, EEF1DP3, YAF2, GTF2H2C_2, SPINK2, SLC37A1, HVCN1, WDR73, ARHGAP15, SMAD7, CHN1, EDF1, TMEM11, ADCY3, APOM, LOC644714,
FCSK, DNAJC17, MED18, RAP1GAP, MSH4, MAGEA8, S100Z, PACC1, CWC15, MIR4469, TMSB15B, RGS16, POLR2L, B4GALT7, FAHD2B, HOXB4, NPY1R, POLR2J, CEP43, ARMC1, LRIG2, IL17RB, LOC439994, TCF25, PPP1R3D,
MIR129-2, MVB12B, PRPF4, LOC729013, AQP8, ZNF223, UCHL3, FBXO48, DARS2, PROX1, NCAM2, UBE2D3, RHOJ, GPR3, PRPS1, FLYWCH2, NDUFAF1, ARFIP2, VSIR, TIMM10B, TMEM208, TMEM54, RALGAPA2, LOC285577, TMEM59,
COA1, BCKDHB, ZNF559-ZNF177, KCMF1, ITPR3, MZT1, CYFIP2, CDCA5, ASF1B, RSAD2, NKX2-8, RCBTB1, LLPH, MAVS, ETNK2, LOC100506368, ACTA2, PPIL3, ICOSLG, LOC285548, KLRG2, CCDC85A, RECQL4, SNORD54, TMEM67,
TMEM248, TDRP, EPCIP, ALAD, MAGI1, EPHX1, SLC35B1, CDH15, C11orf68, MAP3K11, TRIM6-TRIM34, C12orf75, SS18L1, WASHC2C, SKA2, NUDT18, SPIN2B, CAPS2, DOK4, MYORG, TP53INP2, ZBTB3, CD44, CLDN11, PTGIR,
ADAM15, GABRA3, KAT8, NICOL1, ANO5, COMMD10, C18ORF21, NICN1, USF3, H2BC18, LTBP3, LINC00028, BPHL, NOTCH1, GLB1L3, REM2, LOC100505483, FLJ36000, MDM2, LOC644145, CMPK2, EPOP, TATDN3, SLC16A13, TMEM263,
SLC17A5, ZNF528, SETD6, DRC5, RAB3D, GOLGB1, POMK, EFCAB12, SPO11, GTF2E1, EDC3, STARD10, ASCC3, PRR29, SYP, AGAP2, SLC13A4, MEF2B, GTSE1, SMARCD1, PDE7A, SLC9A1, ABHD1, CCDC57, PQBP1,
SLC38A12, PPM1A, KIF17, MPZL3, ZNF576, SELENOM, TRIM23, BORCS8-MEF2B, MTHFD2L, LPCAT4, C9orf163, TAF9B, MIR101-2, ALPL, MAP7D3, RGS14, LOC100132707, ATP5MG, ANXA2P2, SLC35H1, GZMM, MRPL15, LOC100302401, DGKE, BIN1,
ZSCAN20, AHNAK2, NEK6, SLC14A1, BTBD10, ROMO1, ARHGAP24, SPATA7, STAG3L2, ADAM17, SIRT5, ACIN1, SREK1IP1, ADARB2-AS1, SPAG7, TANC1, TOPBP1, ZNF879, EMC9, MMP19, AMZ2, GABRQ, CRISPLD2, ASAP3, POP4,
SCAMP4, WDR77, DHX57, SLC16A5, FAM168B, SDC2, STEAP3, CARS1, DZANK1, THAP10, PPWD1, CD226, C16orf86, SKIC3, LOC100506023, DGAT2, SLC52A2, SLC23A2, ZNF837, FOXA1, BCAS3, EEF2, CFAP144, SLC25A5-AS1, PMS2,
ZNF821, HK1, PRICKLE1, LRAT, UVSSA, PPM1M, TEX19, LRRC71, IPO13, HPGDS, DHRS4, ZNF791, TMEM72-AS1, RAB36, CNOT3, CCDC138, KNDC1, GPRC5A, CDK5R2, PMS1, MICAL1, ZNF664-FAM101A, ZNF664, DISP2, PTPDC1, NDUFB11,
LYSET, RGS2, CCDC136, TTLL13, GAN, PLAG1, IFT20, MTOR, TMEM116, SDSL, RTN4R, PPP1R37, BRD3OS, NUS1, RNASET2, KLC4, RDH13, PLCXD2, CALML4, NRG4, TAFA2, CFAP263, DHFR2, FTSJ1, ZNF561,
TMEM267, SDHAP3, UBAP1, IMPA1, ERCC8, PIK3R4, CAMK2N1, SIGLEC6, UTP4, SPATS1, LOC339926, CKAP4, PCDHB14, FBXL6, TAF2, IARS2, PKNOX1, DERA, KIAA1549, ZNF784, RHOB, RAP1GDS1, ZNF585A, ZNF691, PEX11B,
TBC1D8B, TRAPPC11, RAET1G, NFS1, ZSCAN2, PDXDC2P, KCTD13, SLC39A13, RARB, APBB1, LOC100130093, CENPL, VAX2, PDK3, MAP2K7, GABARAPL2, SAR1B, LOC100129845, SLC12A9, USP4, SDR42E1, GTF2H3, TBC1D8, LOC100507300, LOC643406,
EIF2AK4, PHF11, LOC643037, C1GALT1, APOD, SMYD5, HNRNPA1L2, RFC2, ITGB1BP2, LOC100144597, CEP83, RECQL5, C4orf46, ST3GAL3, RNF157, CEP89, ZNF655, TRAPPC2B, GOLGA8B, NEBL, NDUFAF2, PCDHGA6, ENDOV, FNBP1L, JAZF1,
RPA1, EPHB4, AP1S3, APOOL, N4BP1, ZSCAN30, DEFB124, ACTB, RALGAPB, ZNF490, VPS35L, CD2BP2, RBM42, PCDHB15, ANKRD35, ABCG2, EEF1B2, MPI, RBIS, PFN1, STAT2, C3orf38, PHLDA2, MAPKAPK5, SMG9,
NIBAN2, ADAM22, TMPPE, RFPL4B, ACOT8, LOC100506804, SULT2A1, AASS, ALG8, KRABD1, AKAP5, ZNF721, LINC00200, CDK11B, TFPI2, CAMK1D, GSDMD, ZNHIT3, ALS2, ATP6V1E1, ATP5MC1, ANKRA2, MOGAT1, RAB40C, PABIR2,
ARHGAP44, FMC1, ZNF582, GTF2F1, TPM3, CALCRL, HECTD2, PCYT1B, SCML1, ARHGAP11B, LSM3, SYT3, ZNF709, MIR4767, PLEKHM3, ECHS1, KCNH1, LOC144486, MPDU1, DISP1, ULBP2, ZNF354A, FRY, FMO4, EIF5,
MAPK12, MYO6, WBP11, PEMT, SLC26A2, POP1, ZNF20, ZNF77, COA7, RPS6KB1, SLC26A5, ZNF75A, COXFA4, TCEAL5, OXTR, CAMKK1, ELMOD1, BCAS4, MX1, PTGES, RP1L1, C6orf62, TPTE2P1, NMNAT1, LGMN,
CETN1, EIF3I, COX4I1, CREBRF, ZFAT, MYO5B, ARAP3, ZNF674, BANP, CSGALNACT2, TEPSIN, MIR138-1, PEX11G, TSPAN7, CPQ, LOC401588, STK39, CD276, ZNF764, TPGS1, TMEM143, ITIH4, COIL, NSMCE1, LOC170425,
TMCO4, C17orf75, MIR3688-1, BRF1, GLTP, TRPC4, CENPK, AIMP2, SHOC2, CNOT9, ARHGAP33, ARMH4, EEF1D, KEL, HABP4, EIF2B1, CHD8, WDR72, REXO4, KCNMB4, DNM1, ZNF660, LOC729176, ARHGDIB, AMIGO1,
DENND2C, DUSP1, SLC66A3, UQCRC2, SCG5, ZNF285, PAK1IP1, ARFIP1, LSM14B, CTR9, SNORA50C, ESYT2, RAB2B, DDX51, YAE1, ZNF433, ATG12, RNASEH1-DT, PALB2, BCRP3, RAD51AP2, EML5, WDR1, PRDX5

Gene set: H3K4me2 K562 hg19
